# nuclear telomere cap complex

Organism: Candida tropicalis MYA-3404
Source: Gene Ontology annotations
Aspect: cellular component
Evidence codes: IEA electronic annotation

A complex of DNA and protein located at the end of a linear chromosome in the nucleus that protects and stabilizes a linear chromosome.

Genes annotated directly (2):
- STN1 (Stn1p): part of, IEA
- TEN1 (Ten1p): part of, IEA

Identifier: GO:0000783
Parent terms: is a telomere cap complex; is a nuclear protein-containing complex
